Central Precocious Puberty
Homo sapiens, DisGeNET, curated associations

UMLS: C0342543
Class: Disease or Syndrome

Associated genes (7):
- MKRN3 (makorin ring finger protein 3): score 0.40; CTD; 1 papers
- KISS1R (KISS1 receptor): score 0.39; CTD; 0 papers
- GNAS (GNAS complex locus): score 0.30; CTD; 2 papers
- GNRH1 (gonadotropin releasing hormone 1): score 0.30; CTD; 1 papers
- IGF1 (insulin like growth factor 1): score 0.30; CTD; 1 papers
- LHB (luteinizing hormone subunit beta): score 0.30; CTD; 1 papers
- PTGS2 (prostaglandin-endoperoxide synthase 2): score 0.30; CTD; 1 papers
